TRMT1
Homo sapiens, miEAA, miRTarBase mature

microRNAs (3):
hsa-let-7b-5p, hsa-miR-155-5p, hsa-miR-16-5p
